Organism: Nakaseomyces glabratus CBS 138
Source: Gene Ontology annotations
Aspect: biological process
Evidence codes: IEA electronic annotation

Genes annotated directly: acts upstream of or within, IEA (10):
- CAGL0J09526g
- CAGL0F01155g
- CAGL0K06941g
- CAGL0M01958g
- CAGL0I05544g
- CAGL0M03267g
- CAGL0M10373g
- CAGL0M11220g
- CAGL0A03256g
- CAGL0J06424g

Further genes annotated to more specific terms (2):
- DMC1 (recombinase DMC1)
- CAGL0J01980g

GO term: double-strand break repair via homologous recombination
The error-free repair of a double-strand break in DNA in which the broken DNA molecule is repaired using homologous sequences. A strand in the broken DNA searches for a homologous region in an intact chromosome to serve as the template for DNA synthesis. The restoration of two intact DNA molecules results in the exchange, reciprocal or nonreciprocal, of genetic material between the intact DNA molecule and the broken DNA molecule.
Identifier: GO:0000724
Synonyms: HDR; homologous recombinational repair; homology-directed repair; HRR; Rad51-dependent recombinational repair; Rhp51-dependent recombinational repair
Parent terms: is a recombinational repair; is a double-strand break repair
Child terms with annotated genes: double-strand break repair via synthesis-dependent strand annealing (3)
